Disease: hypotrichosis 6
Species: Homo sapiens
Database: Alliance of Genome Resources disease annotations
Description: A hypotrichosis that has material basis in a autosomal recessive mutation of the DSG4 gene on chromosome 18q12.1.
Identifier: DOID:0110703
Synonyms: DSG4-RELATED CONDITION; HTL; HYPT6; LAH; LAH1; localized hypotrichosis, autosomal recessive
Parent terms: is a autosomal recessive disease; is a hypotrichosis
Evidence codes: IAGP association of genotype and phenotype; IEA electronic annotation

Associated genes (1):
- DSG4 (desmoglein 4): implicated via orthology, IEA based on Dsg4 (Mmu) | implicated, IAGP
